# negative regulation of quinolinate biosynthetic process

Organism: Xenopus tropicalis
Source: Gene Ontology annotations
Aspect: biological process
Evidence codes: IEA electronic annotation

Any process that stops, prevents or reduces the frequency, rate or extent of quinolinate biosynthetic process.

Genes annotated directly (1):
- acmsd (aminocarboxymuconate semialdehyde decarboxylase): acts upstream of or within, IEA

Identifier: GO:1904985
Synonyms: down regulation of quinolinate anabolism; down regulation of quinolinate biosynthesis; down regulation of quinolinate biosynthetic process; down regulation of quinolinate formation; down regulation of quinolinate synthesis; down-regulation of quinolinate anabolism
Parent terms: is a negative regulation of biosynthetic process; is a negative regulation of small molecule metabolic process; is a regulation of quinolinate biosynthetic process
Regulates: negatively regulates quinolinate biosynthetic process
